Organism: Homo sapiens
Source: Harmonizome dataset HMDB Metabolites of Enzymes
Set type: metabolite
Association: protein-metabolite associations by manual literature curation
Measurement: association by literature curation

Genes (77):
ABCB4 APOA5 ARFGAP1 ATP10A ATP10B ATP10D ATP11A ATP11B ATP11C ATP8A1 ATP8A2 ATP8B1 ATP8B2 ATP8B3 ATP8B4 ATP9A BDH1 CEPT1 CHKA CHPT1 CLC LCAT LPCAT1 LPCAT2 LPCAT3
LRAT LYPLA1 LYPLA2 MOGAT2 PCTP PCYT1A PCYT1B PEBP1 PEBP4 PEMT PITPNA PITPNB PITPNM1 PITPNM2 PITPNM3 PLA2G10 PLA2G12A PLA2G12B PLA2G15 PLA2G1B PLA2G2A PLA2G2C PLA2G2D PLA2G2E PLA2G2F
PLA2G3 PLA2G4A PLA2G4B PLA2G4C PLA2G4D PLA2G4E PLA2G4F PLA2G5 PLA2G6 PLB1 PLCD3 PLD1 PLD2 PLD3 PLD4 PLD6 PLSCR1 PLSCR2 PLSCR3 PLSCR4 PLSCR5 PLTP PNPLA6 PTDSS1 SCGB1A1
SGMS1 SGMS2

Gene list: PC(20:2(11Z,14Z)/20:2(11Z,14Z))
Link: http://www.hmdb.ca/metabolites/HMDB08342
